Organism: Mus musculus
Source: MSigDB 2026.2.Mm, GO biological process

Members (838):
Cap1, Shh, Rhpn2, Krt6b, Enah, Flg, Elmo1, Arhgap18, Rhoa, Actg1, Coro2b, Nckap1, Krt26, Pik3ca, Eln, Cryaa, Flii, Ppp1r9b, Spast, Togaram1, Pfdn2, Tnnt1, Spire2, Ccl21a, Cdk1,
Krt8, Slk, Neb, Emp2, Abl1, Cav3, Krt36, Bax, S100a10, Wnt4, Klhl41, Gas2l1, Tubgcp5, Bmp10, Krt24, Hcls1, Pdlim3, Capzb, Eml4, Krt31, Gmfg, Pof1b, Rnd3, Myo7b, Cdc42ep1,
Tppp, Bin1, F2rl1, Basp1, Clrn1, Tpm3, Ccdc57, Clip3, Ift172, Ang, Ghsr, Plekhh2, Apoe, Mylk3, Mir129-2, Kif2c, Tmod4, Psrc1, Smn1, Mylk4, Casp4, Iqgap2, Ttll1, Fbln5, Arhgef1,
Map1b, Agfg1, Dlc1, Nf2, Efhd2, Apc, Kif18b, Kif18a, Efemp2, Capn3, Mybpc3, Mtss1, Bloc1s6, Pls1, Spef1, Tmsb15a, Camsap3, Gpr65, Rab11a, Edn1, Ltbp2, Nckap5l, Ccdc13, Map10, Agfg2,
Ssh1, Rhou, Tchh, Wdr72, Pak1, Braf, Add2, Cyfip2, Arf6, Cpap, Capza1b, Myo1b, Csf3, Map2, Tubb1, Krt40, Pfdn4, Ttn, Cst3, Aif1l, Cdsn, Limd2, Mfap4, Prune1, Atp7a,
Fhod3, Mybpc1, Shank3, Evl, Rflnb, Col5a1, Tardbp, Map3k1, Emd, Ooep, Pik3r2, Cdc42ep2, Rflna, Cavin4, Carmil2, Crhr2, Prkd1, Arhgap36, Cald1, Xirp2, Cdkn1b, Itgb5, Capn1, Cnn2, Tpm2,
Setd3, Marcks, Gas7, Serpinf2, Elmo2, Katnbl1, Misp, Arfgef1, Capg, Myo1d, Lpar1, Golga2, Arhgap28, Tmsb15b1, Nrap, Avil, Myo1h, Itgb1bp1, Wdr47, Krt76, Cotl1, Cd47, Hdac2, Pkp1, Tubgcp4,
Arhgef2, Plk1, Col3a1, Clasp2, Myo7a, Rhobtb1, Sema5a, Tpm4, Krt90, Tnnt2, Catip, Cib1, Tubgcp2, Ripk3, Rasa1, Iqgap3, Arhgef10l, Tuba1a, Arfip1, Krt20, Camsap1, Sh3pxd2b, Mecp2, Map7d3, Stmn3,
Ccdc88a, Pak3, Mapt, Rhoj, Ermn, Ppp1r9a, Krt78, Wasf3, Tubb4a, Krt4, Kif21a, Krt86, Msrb1, Rapgef3, Coro1a, Myo1g, Pawr, Fscn2, Trpv3, Krt72, Rhoq, Shroom2, Cyria, Ap1ar, Htr1a,
Lats1, Pgm5, Clip1, Sgk1, Iqgap1, Sorbs3, Clasp1, Pls3, Ccdc66, Tjp1, Actn1, Cdk5rap2, Rhod, Krt71, Gdpd2, Lmod1, Bcar1, Thsd4, Triobp, Myo5b, Myo1a, Arfip2, Mtm1, Rab40b, Xrcc2,
Krt75, Pfdn1, Ndel1, Coro2a, Ckap5, Plekhg2, Myom2, Vasp, Mical2, Alms1, Ska1, Krt1, Twf1, Wasl, Lima1, Hspa1a, Hip1, Mlst8, Rac2, Cstb, Krt27, Limch1, Vill, Krt81, Tln1,
Phldb2, Capza2, Limk1, Hdgfl3, Dync1h1, Arhgef7, Nup153, Krt28, Krt85, Stmn2, Nin, Myom3, Ckap2, Cdkn2a, Ccdc88b, Tesk1, Msrb2, Myo19, Trdn, Luzp1, Bid, Rhog, Tubg2, Krt5, Cdc42ep3,
Krt73, Espn, Krt19, Arpc4, Khdc3, Dreh, Actr2, Myh6, Arhgef10, Synpo2, Nlrp4f, Myom1, Pcnt, Hook2, Synpo2l, Fer, Cstpp1, Myh9, Mtpn, Ccl26, Fgf13, Espnl, Cnn1, Cit, Krt7,
Add1, Vbp1, Twf2, Tnnt3, Nebl, Baiap2, Dst, Tmsb4x, Katna1, Emilin1, Pecam1, Nav3, Washc4, Rad51b, Pcm1, Nox4, Map1s, Limk2, Washc3, Ilk, Haus2, Arhgap40, Aqp2, Hip1r, Srf,
Fchsd2, Dpysl3, Fam107a, Rp1, Dbn1, Krt13, Magel2, Bbs4, Prph, Nedd1, Csrp3, Capza1, Cnn3, Ssh2, Kank2, Klhl24, Kank4, Src, Trim27, Arrb1, Arhgef15, Svil, Coro1b, Hsp90b1, Stmn4,
Rnd1, Asap3, Kptn, Diaph2, Shank1, Tmsb10, Clec2i, Nefh, Ldb3, Rdx, Mfn2, Myo1f, Cyfip1, Tle6, Hspa1b, Trim54, Micall2, Mapre3, Ush1c, Ppm1f, Phactr1, Shroom1, Hspa8, Wipf3, Rad51d,
Rgcc, Oaz3, Ankrd53, Camsap2, Arhgap35, Hook3, Abitram, Krt16, Mkks, Coro6, Csnk1d, Ctnna2, Ptk2b, Taok1, Mfap5, Diaph1, Tnfaip1, Nckap5, Map6d1, Nde1, Nefl, Tmsb15b2, Pick1, Cryab, Ppfia1,
Bcl2, Nckap1l, Nrp1, Plek, Dmtn, Rhoc, Gas2l3, Krt77, Krt18, Arpc2, Spire1, Arpc5l, Gm5478, Dbnl, Loxl3, Dsp, Mapk8, Smad4, Dctn1, Pcdh15, Tcap, Cep126, Cdh5, Myoz1, Tsc1,
Tacc3, Trpv4, Icam1, Pafah1b1, Arhgap25, Pfn1, Mrtfa, Tmod3, Fchsd1, Fus, Lox, Add3, Scin, Shtn1, Slain1, Tubgcp6, Pfn3, Cript, Clu, Sdc4, Kank3, Myo15a, Katnb1, Cd36, Hsp90ab1,
Kpnb1, Krt39, Tacc1, Gja1, Esam, Numa1, Cnp, Krt34, Neurl2, Hdac6, Kirrel1, Tppp3, Zbed3, Ccl21b, Lcp1, Csrp2, Dyrk1a, Arpc1a, Prkcd, Myo5c, Nme7, Aurkb, Casq1, App, Elmo3,
Eppk1, Myh11, Vim, Kbtbd13, Gfap, Krt35, Plec, Arhgap6, Slit2, Actc1, Mark4, Mid1, Ttc8, Myoz3, Bfsp1, Psen1, Apoa1, Prkce, Myo5a, Cfl1, Kiss1r, Cap2, Krt80, Cyrib, Inpp5k,
Fermt2, Arhgap17, Wasf2, Fhdc1, Kash5, Myl9, Slain2, Ttbk2, Pik3r1, Slc39a13, Aif1, Ankrd23, Carmil3, Sh3d21, Fscn1, Rhoh, Ezr, Rap1gds1, Krt14, Krt87, Carmil1, Ppp2cb, Tbcd, Cdc42, Zeb2,
Pdxp, Htt, Pak2, Kctd13, Clip2, Lims1, Mical3, Stmn1, Slc39a12, Gm14137, Apc2, Map1a, Cracd, Tmod2, Ccsap, Met, Ttc17, Vhl, Arl2, Akap13, Des, Nphs1, Mybpc2, Xirp1, Ccn2,
Rnd2, Flnc, Krt82, Dapk3, Swap70, Eef1a1, Prkn, Washc5, Ckap2l, Wasf1, Rgs4, Bag4, Actn4, Pfdn6, Tnfaip6, Whamm, Ssh3, Krt42, Krt12, Itgb1, Ep300, Krt33b, Tmeff2, Gas2, Rac3,
Lmod3, Flna, Baiap2l2, Hspg2, Pdlim4, Nck1, Krt23, Mtor, Pycard, Krt32, Kank1, Myo1e, Kif19a, Ghrl, Cgnl1, Tacr1, Cul3, Acta1, Daam2, Tmod1, Sorbs1, Ppfibp1, Myo1c, Frmd7, Mid1ip1,
Bbof1, Tpgs2, Cep120, Plk3, Rhov, Jmy, Rps3, Cdc42ep4, Diaph3, Was, Chrna7, Krt25, Tnxb, Pfdn5, Synpo, Fsd1, Stmnd1, Mad2l2, Chp1, Myh10, Pakap, Ssna1, Ift88, Nlrp5, Rad51c,
Wdr73, Alox15, Camp, Pde4dip, Krt33a, Gsn, Fam171a1, Rhob, Sh3kbp1, Tubg1, Pfn5, Mzt1, Mypn, Tppp2, Fmn1, Smad3, Fmn2, Cep192, Tpx2, Csrp1, Pfn2, Lrrc78, Brk1, Cd2ap, Dvl1,
Dnajb6, Snx9, Arpc1b, Rictor, Nkx2-5, Ccl24, Vil1, Naa80, Cflar, Gda, Tagln3, Fscn3, Bbln, Lmod2, Cx3cl1, Shroom3, Tbcb, Myoz2, Arf1, Clip4, Casq2, Rhof, Rac1, Eml2, Mapre1,
Ptger4, Prkci, B4galt7, Spag6l, Prkar1a, Samd14, Tgfbr1, Cfl2, Usp8, Pxn, Abi2, Nefm, Mdm2, Epha1, Ccl11, Shroom4, Inf2, Specc1l, Dnai3, Sirpa, Krt17, Actn2, Spatc1l, Wdr1, Mical1,
Fbxo5, Pdgfra, Eps8, Tacstd2, Actr3, Myoc, Gulp1, Arpc5, Krt15, Lcn10, Tlr2, Gmfb, Arap1, Pkp2, Grb2, Atxn7, Coro1c, Gba2, Gorasp2, Inpp5j, Abl2, Arhgef5, Pdlim1, Rnh1, Rhobtb2,
Fhod1, S1pr1, Fbn1, Arhgef18, Dstn, Tpgs1, Hook1, Arpin, Ccdc88c, Ldlr, Fat1, Six4, Cfap100, Cav1, Adprhl1, Inppl1, Arhgap12, Axin1, Dlg1, C9orf72, Bfsp2, Ltbp4, Serf1, Ripk1, Kif2b,
Iapp, Tac1, Prox1, Dnm2, Lrrc49, Cdc42ep5, Fkbp4, B2m, Bmerb1, Trem2, Cobl, Krt2, Mybph, Cttn, Mef2c, Parva, Rhpn1, Prex1, Krt9, Tpm1, Clmp, Krt79, Krt84, Gas2l2, Fes,
Hax1, Akap9, Zyx, Ppm1e, Kif24, Myadm, Snca, Nck2, Rock2, Marcksl1, Tagln2, Rufy3, Washc2, Washc1, Capza3, Krt6a, Krt83, Krt10, Id1, Arpc3, Map4, Myl2, Prkcq, Dsg3, Pdgfrb,
F11r, Coro7, Drg1, Tacc2, Ina, Sh3bp1, Tubgcp3, Myo6, Baiap2l1, Tgfb3, Git1, Zfp207, Pacsin1

Gene list: GOBP_SUPRAMOLECULAR_FIBER_ORGANIZATION
supramolecular fiber organization
Exact source: GO:0097435
